negative regulation of meiotic DNA double-strand break formation
Saccharomyces cerevisiae S288C, Gene Ontology annotations

Any process that stops, prevents or reduces the frequency, rate or extent of meiotic DNA double-strand break formation.

Identifier: GO:1903342
Synonyms: down regulation of meiotic DNA double-strand break formation; down-regulation of meiotic DNA double-strand break formation; downregulation of meiotic DNA double-strand break formation
Parent terms: is a negative regulation of cell cycle process; is a negative regulation of DNA metabolic process; is a regulation of meiotic DNA double-strand break formation; is a negative regulation of reproductive process
Regulates: negatively regulates meiotic DNA double-strand break formation
Child terms with annotated genes: negative regulation of meiotic DNA double-strand break formation involved in reciprocal meiotic recombination (1)
Aspect: biological process
Evidence codes: IMP mutant phenotype

Genes annotated directly (3):
- SMC2 (condensin subunit SMC2): involved in, IMP PMID:25103240
- YCG1 (condensin subunit YCG1): involved in, IMP PMID:25103240
- YCS4 (condensin subunit YCS4): involved in, IMP PMID:25103240

Further genes annotated to more specific terms (1):
- MCM21 (Mcm21p)
